Organism: Danio rerio
Source: ZFIN single-gene phenotypes, by affected structure or process
Aspect: biological process

Genes whose perturbation gives this phenotype (1):
- itgb1b (integrin subunit beta 1b): (decreased occurrence) itgb1b<pc35/pc35> (TU) ZDB-PUB-181220-11

Further genes annotated to more specific terms (235):
smyd1b, unm_dtda5, unm_tf228, robo3, unm_tm110a, brk, col15a1a, unm_tm276d, unm_m167, unm_m572, unm_m562, col6a1, foxj1a, dcc, lhfpl5a, unm_ti230x, unm_m261, rnf121, ap1b1, sne, unm_tm271b, bum, unm_m334, unm_te252, gmppb,
roc, lamb2, chata, unm_m519, cdx4, unm_m92, hel, anh, unm_m368, sla, unm_m522, unm_tx239, col22a1, rbfox1l, chrna1, tcap, sky, unm_m493, vedm, unm_ty204, nsfa, atp2a1, ddx27, synj1, atl1,
unm_tp94g, unm_m251, tdo, blt, unm_th242f, unm_tu205, unm_p32cree, unm_tc244d, unm_tz272, hsp90aa1.1, fkrp, mib1, ful, socs4, unm_tk259, bru, depdc5, atp6v1e1b, hup, unm_ta222b, extl3, hem, unm_tg248c, gon, neurog1,
mlk, f11r.1, plod3, unm_tw222, bch, zgc:100846, fub, cacna1da, myo18b, unm_tc319, dmd, tsc2, hat, cacna1ab, ham, ddc, fbxl22, slc6a9, gli2a, trim33, flan, unm_tt254b, rb1, bub, unm_m127,
slm, otop1, gabra1, mtmr14, ache, unm_tc326c, myo7aa, unm_ty85x, wir, unm_m441, unm_tz309, slw, glra1, ste, lama2, unm_m143, gldc, sox32, unm_m446, arnt2, stx1b, cyfip2, unm_tc246c, unm_m272, shha,
unm_m237, mtm1, unm_m434, mybpc1, unm_m355, neb, unm_m195, glc, unm_tg415, hyb, kei, unm_tk34b, fapz, exp, unm_m596, cct5, pup, beat, rbfox2, frst, reep1, nhm, akap12b, unm_ty5x, way,
fbxo7, gja2, unm_tf47, trpm7, vcp, washc4, unm_p37caed, hsd, dbt, pop, met, ryr1b, pol, hhip, unm_tt215, sch, unm_m624, pah, slc1a2b, tur, dlat, unm_tc226c, unm_tu238, unm_tm136, mylpfa,
unm_m564, unm_m749, unm_tj254, unm_te262e, edar, unm_tu254, twn, her, unm_p17cfem, unm_tk219c, flii, unm_m665, sah, buf, dus, unm_m154, unm_ts299a, musk, eps, pitpnc1a, edw, vib, unm_tg280d, cnnm2b, rapsn,
cacnb1, zwa, cdh23, unm_m246, styxl2, kon, unm_m723, csm, unm_tq221b, unm_m558, clx, unm_tu227, chrnd, glrbb, unm_tb222c, cnnm2a, slp, sfpq, dgn, unm_tl226b, dag1, pgm5, unm_tf41b, ssw, unm_m260,
slc12a2, unm_m386, wsh, dhv, niv, whr, mah, pcdh15a, unm_m418, unm_ty54x

Phenotype: multicellular organismal movement
Any physiological process involved in changing the position of a multicellular organism or an anatomical part of a multicellular organism.
Identifier: GO:0050879
Parent terms: is a multicellular organismal process
Child terms with annotated genes: musculoskeletal movement (233); multicellular organismal locomotion (2)
